GJC2 (Homo sapiens): relations recorded in MSigDB transcription factor motif sets

GJC2 has its expression controlled by NKX2-1; REPIN1; SOX9; TCF3; UBP1.